intermediate filament binding
Rattus norvegicus, Gene Ontology annotations

Binding to an intermediate filament, a distinct elongated structure, characteristically 10 nm in diameter, that occurs in the cytoplasm of higher eukaryotic cells. Intermediate filaments form a fibrous system, composed of chemically heterogeneous subunits and involved in mechanically integrating the various components of the cytoplasmic space.

Identifier: GO:0019215
Parent terms: is a binding
Child terms with annotated genes: keratin filament binding (6)
Aspect: molecular function
Evidence codes: IBA biological aspect of ancestor; IEA electronic annotation; IPI physical interaction; ISO sequence orthology; ISS sequence or structural similarity; TAS traceable author statement

Genes annotated directly (8):
- Nes (nestin): enables, IEA; ISS
- Pkp2 (plakophilin 2): enables, ISO
- Ftcd (formimidoyltransferase cyclodeaminase): enables, TAS PMID:12160147
- Nme2 (NME/NM23 nucleoside diphosphate kinase 2): enables, IPI with Gfap PMID:11082283; IPI with Vim PMID:11082283
- Nme1 (NME/NM23 nucleoside diphosphate kinase 1): enables, IPI with Gfap PMID:11082283
- Mtm1 (myotubularin 1): enables, ISS; ISO
- Eppk1 (epiplakin 1): enables, IEA; ISO
- Synm (synemin): enables, IBA; IEA; ISO

Further genes annotated to more specific terms (5):
- Vim (vimentin)
- Sack1h (scaffolding CK1 anchoring protein H)
- Krt14 (keratin 14)
- Flg (filaggrin)
- Sirt1 (sirtuin 1)
